Organism: Mus musculus
Source: miEAA, GO Annotations indirect mature

microRNAs (1):
- mmu-miR-223-3p

microRNA set: spongiotrophoblast differentiation (GO:0060708)
